5-formyluracil DNA N-glycosylase activity
Caenorhabditis elegans, Gene Ontology annotations

Catalysis of the removal of 5-formyluracil bases by cleaving the N-C1' glycosidic bond between the oxidized pyrimidine and the deoxyribose sugar.

Identifier: GO:0034042
Synonyms: 5-foU DNA N-glycosylase activity
Parent terms: is a oxidized pyrimidine nucleobase lesion DNA N-glycosylase activity
Aspect: molecular function
Evidence codes: IDA direct assay

Genes annotated directly (1):
- nth-1 (Endonuclease III homolog): enables, IDA PMID:19481506
